Organism: Caenorhabditis elegans
Source: Gene Ontology annotations
Aspect: cellular component
Evidence codes: IBA biological aspect of ancestor; IMP mutant phenotype; IPI physical interaction

Genes annotated directly (4):
- ilcr-1 (Interleukin cytokine receptor-related protein 1): part of, IMP PMID:28099418
- unc-40: part of, IPI with drag-1 PMID:24004951
- drag-1 (Repulsive guidance molecule B homolog drag-1): part of, IPI with unc-40 PMID:24004951
- ilcr-2 (Interleukin cytokine receptor-related protein 2): part of, IMP PMID:28099418

Genes annotated directly: part of, IBA (33):
- W04G5.10
- R09D1.13 (Protein kinase domain-containing protein)
- ver-4
- kin-15
- kin-30 (Protein kinase domain-containing protein)
- gfrl-1 (GDNF/GAS1 domain-containing protein)
- let-23
- Y50D4B.6
- R09D1.12 (Protein kinase domain-containing protein)
- ddr-2
- egl-15
- F59F5.3 (Protein kinase domain-containing protein)
- ver-1 (Protein ver-1)
- cam-1
- kin-9 (Protein kinase domain-containing protein)
- vab-1
- svh-2
- kin-16 (Receptor-like tyrosine-protein kinase kin-16)
- amn-1 (Protein amnionless)
- F09G2.1 (Protein kinase domain-containing protein)
- lin-18 (Inactive tyrosine-protein kinase RYK)
- ver-3
- kin-36 (Protein kinase domain-containing protein)
- old-1
- B0252.1 (Protein kinase domain-containing protein)
- F11E6.8 (Protein kinase domain-containing protein;Serine-threonine/tyrosine-protein kinase catalytic domain-containing protein)
- F09A5.2 (Putative tyrosine-protein kinase F09A5.2)
- hir-1
- flor-1 (Protein kinase domain-containing protein)
- daf-4
- W03A5.1 (Protein kinase domain-containing protein)
- R11G1.1 (EGF-like domain-containing protein)
- old-2

Further genes annotated to more specific terms (63):
lev-1, acr-25, unc-29, ahr-1, unc-38, R02D5.3, daf-37, eat-2, acr-7, C09B8.3, lgc-22, acr-6, stg-1, lev-8, unc-63, acr-14, acr-11, acr-16, lgc-25, acr-8, Y12A6A.1, F15B9.10, lgc-34, sol-2, acr-9,
daf-1, lgc-36, lgc-20, pbo-6, pat-3, daf-2, gbb-2, acr-15, lgc-35, ina-1, glr-1, Y54E2A.10, gab-1, molo-1, pbo-5, acr-2, lgc-37, pat-4, lgc-27, sol-1, acr-3, plx-2, plx-1, aha-1, sma-6,
daf-38, acr-17, exp-1, pat-2, lgc-43, F01D5.6, acr-10, lgc-21, acr-19, lgc-26, gbb-1, acr-18, lgc-38

GO term: signaling receptor complex
Any protein complex that binds a signaling molecule such as a hormone, neurotransmitter, molecular pattern recognition receptor (PAMPs and DAMPS), or an intracellular messenger to initiate a change in cell function.
Identifier: GO:0043235
Parent terms: is a protein-containing complex
Child terms with annotated genes: semaphorin receptor complex (2); aryl hydrocarbon receptor complex (2); plasma membrane signaling receptor complex (51); GABA receptor complex (10)
